Organism: Xenopus tropicalis
Source: Gene Ontology annotations
Aspect: biological process
Evidence codes: IBA biological aspect of ancestor; IEA electronic annotation

Genes annotated directly (2):
- mapkapk5 (mitogen-activated protein kinase-activated protein kinase 5): acts upstream of or within, IEA
- plce1 (phospholipase C epsilon 1): acts upstream of or within, IEA | involved in, IBA

Genes annotated directly: involved in, IBA (33):
brap, dok1, hras, krasl, ksr1, ksr2, LOC101730410, map3k20, mras, nras, rala, ralb, ralgds, rapgef1, rapgef5, rasgef1a, rasgef1b, rasgrf1, rasgrf2, rasgrp1, rasgrp2, rasgrp3, rasgrp4, rassf1, rgl2,
rgl3, rit1, rras, rras2, sema4g, sos1, sos2, usp8

GO term: Ras protein signal transduction
An intracellular signaling cassette in which a small monomeric GTPase of the Ras subfamily relays a signal.
Identifier: GO:0007265
Synonyms: Ras mediated signal transduction
Parent terms: is a small GTPase-mediated signal transduction
